Organism: Homo sapiens
Source: Harmonizome dataset LOCATE Predicted Protein Localization Annotations
Set type: cellular component
Association: protein-cellular component associations by sequence similarity to localization sequences
Measurement: association by computational motif search

Genes (2207):
SAMD4A MUTYH LOC402715 WDR24 AP2S1 ATG16L2 WHR1 PISD FIG4 LRG1 CYP11B1 TFB2M AKT2 LINC01560 B4GALNT2 DMWD FAM43B SLC39A9 PDLIM2 DIPK1A OLAH SGSM2 TFIP11 GET4 WDR54
WDR31 NDUFAF5 AP2B1 LUZP2 MMEL1 PPP2R2B DMP1 YTHDF1 NUP43 RD3 RCCD1 GIT1 VEPH1 CCDC57 DSE CTSL CHD9 ENTPD3 COLGALT1 MLLT11 RBP3 NUP62CL ST3GAL1 HTR3D CEP85L
DSN1 RAB4B ALKBH7 EIF4E1B GPC6 DNAJC6 ATP12A SLC24A1 PBLD GON7 ITIH6 SNAP23 ANKLE2 ATP2B4 TPI1 CHST15 DSEL RALGPS2 LPL CD34 GPRC5C TMEM26 AP5S1 HAS1 UQCR11
ACSL6 TSSK4 B3GAT2 GEMIN8 ZMYND10 HIF3A MGAT4B FAM156A CCNQ FRMD3 ANXA8 IL22RA2 CDC123 APOBEC3C EFCAB11 XRCC2 LGI1 SCYL3 GNRH1 NMRK2 THEM6 VPS13C HERC1 EQTN VN1R17P
CDH26 MRM2 RBBP7 LRRC28 DCHS2 ZNF436-AS1 C2CD2L DOCK4 MRPS22 NBEAL2 ZDHHC11 FBXL21P WDR72 PTPMT1 RHBDF1 PLCH1 DNAAF5 MBTPS1 CDAN1 DDX39B CD300LF CGREF1 TOM1 RTTN MARVELD2
VSTM2A CICP17 TTC29 VARS1 ZC3HAV1L UTP4 ALB ATP10D TM7SF2 DEPDC5 HNRNPA1P66 CA6 LST1 SLAMF7 STRADBP1 MFNG CYP4A22 ST6GAL1 PRORP LOC127011 ERMP1 ULK4P3 MGAT4D ARL3 PTPRN2
AMPD2 PNPLA8 HDHD5 NMRK1 TTLL1 BMS1P1 HOGA1 ZDHHC16 BTBD18 THOC1 MED12 PCDH1 PRAP1 GRAMD1B TMLHE CD177P1 PRIM1 LOC400867 LDHD TMPRSS7 B4GALT2 CEACAM16 CPLANE2 AP1G2 STX16
DDX12P TSC2 MFSD6L RAB2B SARM1 NPVF TET3 GALNT6 ERBIN HPS5 TOM1L1 CTNNB1 AP1S1 TANGO6 TRAPPC2 SKA3 NRP2 CHMP4A ARL13B TTPAL IL27 VSIR SMPD4 ZFYVE28 LOC286297
FAM174A SMPD2 VRK2 CHSY3 CDK19 ARL17B FAM201B CHPF HID1 ATP2B1 ST8SIA1 RAD51D PTPRB NAB1 RBFA LOC284912 RXYLT1 C15orf61 FRYL MBOAT1 UCHL3 PTOV1 ZNF385A ELP2 BET1L
HS6ST3 CUTA LOC646268 COL5A2 MGA GRID2 TBK1 GALNT16 NCF1 GALNT17 CNPY2 KALRN C9orf40 PEX26 FGL1 CDH9 ZDHHC6 POFUT3 TTYH1 TBR1 RPSAP47 UQCC1 C6orf89 SELENBP1 HYAL4
LFNG ATPAF2 HS3ST3A1 PCDHGA11 HS6ST2 LINC00654 COXFA4 WDR26 ATP8B2 SYT9 CCDC107 HOPX RAPGEF3 LRRC10 MRPL37 DIPK2A EDEM3 RIC8B MTMR14 HAUS7 SBNO2 GFOD2 ZDHHC20 SULT1C5P ACBD5
TRUB2 PNCK SLC25A45 PLXNB2 WASH5P TSPAN11 POGLUT3 LRRC20 FAM135A ACTR3C DPCD TMEM105 C2orf80 OCSTAMP PNMA1 DCAF10 TTC19 FDXR DIABLO STK17B TRAPPC5 PTER OVCA2 TSNARE1 TMEM109
LOC729545 RHOC B4GALT4 ERCC8 MCCD1 ELOVL5 FKRP GABARAPL3 PSORS1C2 RHOT2 B4GALNT1 NBEA PITPNM1 RGL2 GOLGA8J PITRM1 HPS6 CTNND2 ZDHHC1 GPATCH3 KHDC1 BTBD9 ZFPM2 SMIM11 CLYBL
DRC3 ZNG1F RAB9B MMADHC SGSM1 GSTM1 COPZ2 STARD10 NLRP13 PMCHL2 GASK1A COXFA4L3 ARHGEF10L WDFY4 SYT14 FBXW2 MEI1 TAF1A MAPKBP1 B3GALT6 GALNT1 MARCHF6 TIAL1 HSD17B7 ZNF280D
SPATA31C1 PRAMEF4 ZDHHC15 BNIPL PRKD2 TREML1 LAS1L ARL6 DCST1 INTS1 MGAT2 IFNAR2 GALNT5 BTNL8 C11orf24 LOC440982 NALF1 SRPRA PNMA6B MAGIX FSBP LOC340268 PTCH1 WDR13 STK24
NUDT16 CMA1 AP4M1 U2SURP PAFAH1B1 LRRTM4 TNK2 DDIAS PCNX3 RHOA FAM86B2 TGFBR2 PDLIM4 BTAF1 PDCD1LG2 CHCT1 MRPL18 RHOT1 LOC388210 ECPAS POLR1A ST3GAL4 ZNG1B PNKP COLQ
TRIM36 OTOA COXFA4L2 EBAG9 ACTR3B CD200 LOC283440 ATAD3C RP9P USPL1 OPTC SYN3 EDRF1 DNAJC10 PLPP2 MTERF4 PI4KA ABL1 XRRA1 ANK1 COG3 SACK1C MSRA RSPH9 LOC646241
ZDHHC7 ASTN2 LOC642943 CTNNAL1 ANAPC15 FNDC1 ATG5 RHEX FBXO41 AP2A2 OGN STK32C CCDC88C AP1B1 SULT1C4 SHF SCRIB TRAPPC6A GOLM2 ALDH8A1 ORAI1 RAB1B CRY2 ZBED1P1 FHAD1
BAZ1B MRM1 TTPA DOK1 SPDYE9 FAM13A-AS1 MCAT STX12 MROH2B COPB1 CHCHD1 NEIL2 SPDYE1 GHR HDGF PCDH7 PLPPR3 YBEY CCDC39 NXN SMIM26 ZDHHC12 RSPRY1 PHIP TECPR1
CCDC80 PLAA B3GNT3 TOP3A AP2A1 SDE2 HS6ST1 BLTP2 PCNX4 PDE6D CCDC126 CICP18 VILL SF3B3 TOM1L2 ZSWIM4 TBCCD1 ATP6AP1L GSN PCSK4 B4GALT3 RAP1GAP2 SLC9A9 PRAMEF5 RPAP1
TENT5A SUCLG2P2 ARF1 SLC8A1 UTS2 IRF5 PXDN PDXDC2P-NPIPB14P TRMT10B PRAMEF11 PRLR TTLL7 BABAM2 NBAS RPP40 HSF5 METTL21C ASB17 POFUT4 RNASEH1 UBXN11 CCDC8 ZNF215 FRY PLEKHA5
ZNG1A FLJ31945 LINC01138 MGC15885 FAM86FP RUMY2 PCSK6 IL33R CADM2 UCMA ARL5B NEK6 NDST2 SEC16B RELL2 TCAF2P1 VPS9D1 DAPP1 KRI1 SULT2A1 HEXD DAP3 SLC39A1 POLDIP2 GRM7
CCDC180 RPL32P17 INSL5 ATG12 GCNT1 VIPAS39 B3GALNT1 TBCD DELEC1 PRAMEF9 COG6 FLAD1 RABL3 RAB20 GABRQ DNAH7 MTG2 LOC646014 FUT4 MAN1C1 CDH10 RPL13AP20 SNHG5 WDR86 MAN2C1
HAS3 HNF1A B3GAT1 MRPL32 AK4P3 TBC1D32 STAG3L3 LRRC37B LINC00907 NUP42 HMX3 ARF1P1 NHSL1 DHRS9 PHLDA3 FASTKD4 LOC644717 RMDN3 ANKRD18B ARID1A MYRFL ASAH2B KCNC4 PAPPA2 TEKT2
DCC TMEM183A ATP1A3 ANKRD30B MTIF3 SLC39A6 LRPPRC LOC441124 DTL PRELID3A AP1S2 MRPS27 FUT9 MILR1 MKI67 PDE12 VPS16 CCAR2 SQLE SACK1D CD244 FAM131A ABTB1 LOC199882 ETNK1
EDC4 SLC39A4 WDR53 PIK3CD ST3GAL6 B3GALNT2 ATG2A SLAMF6 TMED9 CTBP1 CRB3 DCAF11 TAC4 ANP32BP1 ST6GALNAC5 CSTF1 RAB4A METTL8 SAR1AP1 TIMM50 DCLRE1B PRAMEF20 SLC39A3 ASL BCR
LOC644215 MAN1A2 TSPAN7 GLG1 CDRT15 PIK3CG SLN ARL17A TRAPPC6B REPS1 CCDC102A APP LGI2 SLC9A5 INSL6 OSMR C22orf15 NALCN GNL1 GFOD1 DCAF4L2 MIGA2 PUM2 PREPL BCHE
USP34 APOBEC3F DSCAML1 FUT6 GABARAPL1 GEMIN4 NHERF2 GALNT10 MYO7B FLJ38894 IL34 LDLRAP1 GALNTL5 STX6 CD86 BID ARF3 SEC31B VIL1 ACAN ENTPD6 ANO4 SFT2D2 RAB6C TEX47
ARHGAP11B COG8 ATP2A2 DYNC2H1 IFIT2 MKRN8P TNFAIP3 SAA4 MACF1 ZNF197 ADGRA3 TMC6 SLC22A7 OTUD7B SNRK ABRAXAS1 HTN3 EDDM3B NEO1 RER1 PIK3CB SYTL1 RAB9BP1 PANK2 RUBCNL
CDK10 SLITRK4 B3GNT8 MICOS10 PIGS NUTM2D COG4 MON2 BTNL2 PHKB TTLL11 ERVMER61-1 LOC646976 APOC3 ADAMTS6 REEP2 GBGT1 B4GALNT3 C2CD2 FAM171A1 LOC440910 PCSK2 ZYG11B OTUB2 CSGALNACT2
USP35 ABCA6 RPAIN LOC442572 PLEKHA8 INTS8 GORAB BTNL9 SLC39A11 NCAPG2 ITGB7 LILRA4 GARIN5B SETD9 MRPL45 PWP2 PIGP NWD1 VTI1A WDR19 SPESP1 GOLGA6L10 MED16 ARID2 CD2
PDZD11 B3GAT3 FOXR1 MMS22L MCTP2 LOC644090 BTBD7P1 DNAH17 DPH1 MAPK15 AP3B2 CCDC34 URB2 LIAS SLC39A10 POC1B MTUS1 SSBP3-AS1 TCAIM AIDA BET1 STARD9 C6orf132 FAM184B ATG16L1
C19orf12 FAM209A CNGA4 COPG2 TRIP11 RMI1 MMACHC SPEM1 PRAME HEMK1 GLCE LIPM RAB6D KIR2DS2 ARLN REV3L SPATA31A1 JAML NCAPD3 ASMTL EYA2 ST3GAL3 MAP1LC3A FAM167B ANTXR2
MRPL33 PIGV PTGR1 GPC1 EIF2AK3 MGAT4C RCC1L RCBTB1 MYOZ3 TRPV6 ECEL1P2 FIBIN CFAP61 GORASP1 NBPF10 NUGGC TRABD2A SLC35B3 MOV10L1 KIFC2 AP4S1 COPS8 MRPS34 GCNT2 AKR1A1
TRMT2B DEFB129 ATP2A3 CARD10 SYT15 REEP3 IGSF3 MRPL47 CATSPERG CCNQP1 PRR7 APRG1 SPRYD4 CENPN APLP1 GLYCTK CAPN13 TSHZ3 HPS4 MDP1 PCED1B IYD TMEM151B CDHR5 AGBL5
TRMO ENOSF1 MTIF2 AHI1 NKX2-6 WWP2 TMEM72 HFE PLEKHB2 DCAF12 AGPAT4 DMAC2 NCOA7 MRPL28 SLC35A5 MAB21L4 C21orf58 LRWD1 ATP2C2 ACP3 EMB ST6GALNAC2 DRAXIN PCDHGA12 PCDH17
APTX RBBP6 GLDC TEFM ABHD18 ARHGAP22 SOWAHC ZDHHC2 PKD1L2 PMCHL1 TBC1D21 XYLT2 IFT172 DOT1L ARF2P GALNT14 AQP3 KDM4E DDX60L DLEU2L TECPR2 LOC388572 DESI2 DDC ZDHHC3
YWHAZP9 ZDHHC17 ANKDD1A MMS19 GAPT LRRK2 QTRT2 ANKFN1 LMAN1L CAMKK1 RHEBL1 SHC2 PDLIM5 CFAP20DC MAN1A1 RIOX2 PRAMEF26 ETFDH IPO13 INTS7 NRXN3 HLA-DPA1 NUCB1 PARG PRR5
CDC20B PCED1CP AHSP ADCY10 WDR91 TMEM214 RGS9 GALNT15 RAD18 TAC1 PDZD7 CP CEACAM20 MADD LRR1 CYP11A1 NDUFA3 C9orf50 DIRAS3 SLC22A10 NRCAM SULT2B1 NLRP11 LINC00326 LINC01618
FAM86B3P MAN1B1 PODN PTPRZ1 PKN2 SNX21 TINAG BTBD16 IFNAR1 KIRREL1 CDK15 LIFR TMEM141 TREM1 ZDHHC23 ZYG11A SRP68 TMEM117 FANCL SEC14L5 ASS1 LOC642969 LOC649201 DCAF4L1 BRWD1
KTI12 EML6 NKIRAS1 TRAPPC4 RADX GBA2 OASL MRPL42 STX17 ST8SIA3 RERGL ALPP GDAP1L1 ALMS1P1 ANKRD13D CPAMD8 MARCHF3 RGPD4 METTL26 SAR1A TYW1B KCNH8 FLJ45872 NTRK1 MFHAS1
KCNE5 APOM PTPRK TMEM80 PI4KAP2 TBL3 NCLN ABO PIM1 TEX41 MXRA5 DFFB TCL6 NCSTN ARF4 MAP3K6 LMTK2 SLC35E2B EHBP1L1 FAS THG1L TIPE2 PRKACG CSN1S1 PPP6R1
VNN3P MAP1LC3B RCN3 IL6ST LMLN ATP1A4 MTARC2 PPP1R15B WDR11 SRC VIRMA SNAP29 PTCH2 RIC3 NHEJ1 STX10 LOC200726 ST8SIA2 C1orf56 NTPCR NECAB1 STIMATE MRPL46 AP3D1 DMKN
AKR1B10 BEST1 DGUOK PEX16 PTPN20CP DKKL1 PDPK2P AKR1B1 FUT8 ANAPC1 INTS3 CDK4 DYNC1I2 CHST7 AGFG1 USP22 DOCK7 ATP10B PCSK7 TMEM191C ZDHHC24 SYNE3 TCAF1P1 MAP3K2 SIX3
GSTT2B IFRD2 CFAP141 ZBED10P XRN2 CAMTA1 HGSNAT IZUMO2 ZNF395 ZFYVE27 IQCH SPATA31A7 RPUSD3 RPN2 MTFR1 ST8SIA4 KIAA0319L SLC9D1 MOCS1 TRAPPC3 PCDHB13 SULT1B1 NPHP4 SEC31A NUDT13
RIC1 BLTP1 HSF4 SLC35B2 FBXO44 PADI2 PMPCB PTCD3 WDR90 ACOT1 FASTKD1 FBXO32 CRYBG3 OTUD4 IL21 SLC39A14 NELFA AURKC WRAP73 TPK1 SLC30A7 B3GALT1 UBAC2 KISS1 MTERF2
ATP8B3 RAB39B RNF123 CD28 MIR924HG CFC1B HAAO LOC388282 FCRLA SPATA31E2P OGFOD3 LOC644525 PTPRS RAB11FIP1 MISO1 BRSK2 MSS51 PLEKHM2 UTP15 COL11A1 TEP1 HLA-J UBAP1L LINC01122 MEN1
JOSD1 FTCDNL1 SLC13A1 DEPP1 CTAGE3P CLCA4 NPIPA1 RAB5IF TMEM202 BAIAP3 STX2 ZC3HC1 RBPJ INTS6L AIMP2 TNK1 HUWE1 ANKK1 EOLA1 UBL3 RAB22A PANX2 TDRP UNC5B GALNT7
HBP1 GLYR1 CALHM3 TTC8 MON1B DHRS12 HS3ST5 NUP210 WDR87 CALHM4 SNAP25 RYK SPSB1 FCHSD1 MROH1 PIWIL2 TMEM44 GALNT3 C9ORF118 KIF5C TRPM8 PRELID1 SVEP1 FSTL5 LRRC8A
PLEKHM3 PCDHGC4 IL32 PMEPA1 TMEM161BP1 GRB14 RALGAPA1 PQBP1 SCGB3A2 PCCA PID1 AP3B1 CD22 TBC1D9 KRABD3 COL14A1 TMEM132A SLITRK3 MGAM FAM171B GARNL3 DRGX CHI3L2 ARL14 FCGR1BP
MAP3K3 STXBP5L LINC01620 KIRREL3 PSEN2 VEZT LINC01344 DONSON LOC653631 PRKAR1B VWA3A ERAL1 CDC16 MEPCE GYPC PTCHD3P1 PIK3CA ALDH4A1 TNXB C2orf66 KLHL5 MGAT5 VPS13D MED12L ST6GALNAC4
RASA4CP CDO1 TWNK CYP21A2 SPATA31G1 FICD TNR SMC1B JHY CD83 APOBEC3G FERMT1 BMP2K SPEN APOBR LOC388436 GRIP1 B3GALT2 PRPF8 MROH2A COG7 MGAT5B APOBEC3H TACC1 LNX1
LINC02905 NLRP1 CCDC88A LOC399715 KDM3A ACSS1 ZSWIM9 TPGS2 CTAGE6 LIX1 NADK2 TMEM143 ENTPD1 KRT18P36 RFPL4A PLEKHM1P1 VPS35L FAM174C PSME4 LRRC43 GALNT13 MIIP LOC653071 PINK1 CEP15
GALNT11 OGFOD2 IFT27 VCAN AKR7A2 ATP8A2 GALNT12 SPX TONSL AP4B1 MARCHF9 PLEKHB1 QTMAN MOK CAMSAP1 LOC441870 EMSY STRIP1 NRIP2 GOSR1 ARFGAP1 IL38 LINC00879 AFMID CALHM2
TMX4 PDZD2 CLK2 BOLA2 LOC648999 NTRK3 LY9 ARL15 B3GALT4 LRRC37A5P ATP1A1 FLCN LOC729458 METTL15 TRMT112P6 AP1S3 RAB9A COX14 STX11 LRIT3 UBXN4 ADI1 TRPM4 RALGAPA2 NPIPA3
TEX14 NUP205 PLRG1 FAR2P1 GMPPB RAB39A EIF4G3 ZDHHC18 LOC440040 RIPOR3 SLAMF1 STAG3L1 AP3S1 HSPA12A PALB2 LOC643576 FAM216B POGK WDR1 SLC35A1 ZDHHC22 FAM151B RAB25 DHDDS FREM1
B4GALT1 BCL2 ANKH ATP6V0D1 SMYD2 TMEM131L UBTFL7 HCP5 AMD1 FUOM WASH6P MAP10 CACNB2 MFN2 LINC02907 ABCA2 STX8 CIAO2A PRR27 HAUS6 B3GNT5 PCNX1 SLAMF9 PYCARD WDR36
CYBC1 DENND4C CICP26 OS9 PRAMEF15 BGN HUS1B SPAM1 TSPY8 PODXL2 NFATC2IP SGPP1 GYPA GAB4 B3GLCT LRRC17 SSH1 FKBP7 LCMT1 FER1L5 IRAK4 MYH16 PSMD12 CCNE1 DPEP3
GALNT18 SDAD1 LTAP1 ERAS SLC35B4 MUM1 C6orf47 GLYATL1P4 USP24 STX1B DNM1L MTRES1 ST8SIA6 LRRC8B WDR44 SHROOM3 TAMM41 PDXP ECE1 S1PR3 FAM20C FURIN RMDN1 TMEM231 COA1
CRYGS RAB38 GRIN2B TRAPPC3L CLIP1 SGCA F8 CNOT10 RABGGTA THEMIS2 IGSF1 C1orf87 CENPW GALNTL6 ALOX12 GIGYF2 LOC646938 LOC150776 EMC1 CERS5 GGT4P STX1A C2CD4A P4HTM ARHGEF17
LOC653380 DOCK9 AOPEP MAPK13 ZBTB38 TBC1D22A CA5BP1 VSTM2B YIPF7 OBP2B SLC39A8 KIF26B DIPK1B MLEC WDR75 TRMT11 CXorf66 ALDH1L1 ARFRP1 SYNJ1 ARHGAP30 TRIM62 SPDYE5 BEST4 PTK2B
A4GALT GCNT4 ABCA3 PLEC LTK PTPRF KLHDC8A NDUFAF6 LOC644135 MYLK2 RFNG SCRN1 ARL10 AP1M1 DCAF6 CANT1 KIFC3 ARSG CNPY3 NUP37 NWD2 MRPL4 KCNRG MYCT1 KCNQ1
IMPG1 MICA MIR9-3HG MTTP STX4 LRRC1 ACSM4 XAGE5 KCNAB1 KLK8 COQ3 SRRD RASD2 DCAF17 WSB1 SS18L2P1 DCST2 XTBD1P1 TTLL3 TPRKB UNC45A CCDC159 C17orf107 BTLA DGLUCY
SLC39A7 BRF1 RUSF1 GRAMD1C VAV2 SLC2A13 SDHAF4 NXPE2 ZSWIM1 ST7 CABYR GUK1 STYXL1 SLC39A12 LEUTX ARMCX3 SLC39A13 UBE3C ZNFX1 NDUFAF1 MUCL1 ARL9 BSND WDR41 ALPG
DSPP STX5 C9orf72 NEK4 FAM230B MICALL2 DAOA ZFHX4 POLN COQ6 STX19 TMEM232 NOMO2 DLGAP4 RAB26 MUC15 SYT17 SEPTIN7P3 PIK3AP1 TUBBP5 CFAP73 NNAT RTKN2 TMEM94 CCDC88B
RIPK3 COP1P1 CNPY4 EEF2KMT GRIK2 NEMF C3 RIPOR1 IL23R TMC8 PEX5L REEP4 RBM33 GNS ADPGK SERAC1 PHETA1 CCM2L B3GNT7 HTN1 CRYBG2 DPM1 ZDHHC19 DNAAF10 SDHAF2
CCDC24 WDR64 FCGR2B NEU4 COX7A2 FAM78A MINDY3 ERMARD TNRC6A MTMR1 CDCA4 FN3KRP ARSI ITPRIP MAIP1 RAB3A CRYBG1 PRR5L PCDHGA2 SRP14 TECRL ZNF804B DGCR6 KLHL32 SIMC1
ZNF33A SMIM45 ST6GAL2 AP3S2 UBE2Q2 LGALS16 OAF ULK3 TTLL6 CFAP161 FHIP2B C14orf132 USP47 LOC285847 GLIPR1L2 ACACB NANOGNB LMAN2 PIEZO2 OLFM1 FOXRED2 INTS10 OTULIN SPAG9 LOC441511
BSG MAST4 WDR43 NAPEPLD LRRC66 WDR4 TNFSF10 B3GNT4 RCN2 NFIC LOC102724488 VWA5A ARL5A COLGALT2 MAP1LC3C LOC653303 OXR1 XPO5 GIN1 ARL8B NPCDR1 PLA2G4E HILPDA EPB41L4B GLT6D1
MSH5 LINC00308 PLEKHA4 TRIM51EP OSGIN1 FAM3A ANKRD33B ZNF33B GPBP1 WDR49 PXN ZDHHC8 SLC35B1 TMEM253 SCAP SERHL MDM4 C14orf119 MALSU1 OSBPL5 OPALIN ALOX5 RAB34 RNF103 SYNPO2L
HCG18 TRIM16L IDNK FAM13C RPGRIP1 CIAO1 STRADA FGFR1 MINDY4 TIPE1 SYNE1 HGS GOLM1 C2CD4B RAB29 PNMA3 ZDHHC5 ALCAM MMP17 NTNG1 LIPK GMPPA CCNC NUDT19 EPS8L1
MUC4 SGCE DUS1L ICMT-DT OTOF SLITRK6 MR1 FLACC1 FANCF WDR59 HDHD3 SIPA1 PLCH2 SPATA31A6 GOLGA8M SCNN1A FAM209B ERBB2 POLE PLCXD2 DEPDC1 HGH1 DYM NMNAT3 ZP3
SCN5A MED4 SNTB2 PRG4 NFE2L1 IL17RE PTPRC MAB21L3 BEST3 RAP1BL NRDE2 COL12A1 SPDYE3 IL20 APOO STX7 FAM20B CYP4V2 GPR180 ABCA4 WDR74 CLVS1 NXPE4 CABCOCO1 CILK1
LINC02906 LDLRAD4 CNTN5 FBXO25 SLC17A1 RPS10P15 VWA5B1 LYPD8 ZDHHC14 FUT5 MCTP1 GOSR2 WWC2 MINDY1 UBTFL3 FUT3 TTLL9 CLCA3P PDPR IFT22 KDM5B GPR162 MRPL39 SLC45A4 IQCE
AGER DSC3 B4GALNT4 FAM86C1P CHST4 FAIM MRPS35 LAX1 LINC03042 LOC442427 RHBDD2 SAXO5 WDPCP PNMA5 WSCD2 COPG1 TANGO2 ZDHHC21 SNRNP70 ZWILCH HMGB3P24 IFNLR1 METTL25B KIF1B RPL15P3
MGME1 CFAP20 GABARAPL2 MRPL50 PGPEP1L CEMIP2 MED13 DYNC2I1 PHC2 UBE2I ELOF1 COL9A1 VIT DNAAF3 KLK6 B3GNT2 GEMIN2 PUM1 DLEU1 B4GALT6 VTI1B TTC4 IFT80 GALNT9 PRNP
NOA1 LOC649935 NPRL3 LMO7 PIK3C3 INTS9 EEF1AKMT3 LHPP ATP9A AVIL TMEM215 CATSPERQ DHX35 OTUB1 GOLIM4 SPP2 OLR1 LINC02691 ARF6 STYXL2 SCN7A STK11IP REXO1L4P CHST11 QRICH2
ACRBP PPM1K PLPPR4 CHAC2 RAP1GAP NDST4 SLC3A1 CYP20A1 SPATA31E3P LOC126860 GALNS SAPCD1 HDAC6 NEU2 ARL1 MGAT1 USP48 CD300A ATP1B2 PP2D1 CFAP119 AKR1C6P ATP2C1 PXDC1 GOLGA8T
RAB7A PAQR3 LOC645434 CRY1 FIP1L1 SIRPB1 SEMA6D RASL10B LRRC8D GALNT2 GABRA2 IFI6 MREG TRAPPC13 TRAPPC1 HS2ST1 SPATA18 NDST3 TOP6BL XPO4 BCAS3 ST6GALNAC3 PTK7 BEST2 FASTKD5
DNHD1 MRPL55 SAR1B KATNAL2 STK16 TNNI1 FUBP3 FAM180B LINC01551 THADA LOC643201 GARIN1B MRPS26 RNF39 UBE2Z HARBI1 ZDHHC13 SAMD4B CFAP410 PATL2 A2M EOLA2 FANCG ADGRG2 PDZRN4
ENOPH1 RAB19 ST6GALNAC1 HLA-DMA SEMG1 AMBN UROD PPME1 TRPM3 ASCC2 AP1G1 GNB5 ANXA9 ARHGEF2 PCDHGB1 EVA1A EOGT TTC28 DPP9 EIF2A AP5M1 C17orf67 TTC39A TYW5 BDNF
LRRC19 BEND4 RAB35 KLHL30-AS1 MTO1 PON2 TBC1D22B GAL3ST1 OSBPL9 TINF2 OLFM3 ANGPT2 AACS ROBO1 ARAP1 GOLGA2P2Y FUT7 ST7L GGA1 MGAT3 KIRREL2 LOC387939 STYK1 AP4E1 PAXIP1
STS BECN2 CLCC1 AIPL1 CD200R1L TRAPPC9 SAXO6 ALS2CL CES4A AGL DMD HTRA2 ALOX15B NUP188 WSCD1 FAM151A ENAM MICAL1 IPO5 RAB7B DAW1 ARF5 RAB3GAP2 TFR2 WDR45B
STRA8 HERC2 TMEM108 CCNDBP1 LGR6 ST6GALNAC6 HLA-DQB2 CD84 CEP41 DEF6 PCDHGA1 LOC643339 CACNA1B ST3GAL2 LLGL2 C1GALT1 STX3 ASAH2 DACT2 GRIA3 ATP11C RETSAT SELPLG THAP4 TEX28P2
FAM180A SHANK3 BTK GTPBP3 GGACT PCSK5 ASXL3 HIKESHI DLEU2 CD96 SPNS3 GLYATL3 BTN2A1 MRPS31 LY6G5B MRPS18B NUP98 ZNF717 OVCH2 AP3M2 BBX NSD3 TBC1D3P1-DHX40P1 GORASP2 NFIX
PLCD1 KIAA0930 GGA3 HACD3 RPL15 GALNT8 MPPE1 SNX29 SPACDR ST3GAL5 NDP MAP2K5 TMEM176B STAG3L4 TRPM6 SESTD1 NBPF9 RASL10A CALHM6 F5 TESPA1 LMAN2L CLCA1 GGA2 BRD10
ROBO3 GASK1B TMEM59 DGAT2L7P UNC79 SLC35E1 NLRP7 SLC39A5 MPHOSPH6 CCDC87 ESYT1 ANKRD34A MLH3 RIPPLY2 SLC35A3 RHBDL2 CEP170 EPG5 TEX11 TMEM140 LIG3 DNAJB14 PDCD7 VPS25 ANKRD36B
PLCB2 MCF2L2 RGS9BP CTSK APOL4 EHBP1 RABGAP1L ZDHHC9 LOC642669 DOLPP1 TRPM7 STON2 CARD8 NPIPB3 CFAP57 ANAPC2 GSG1 NIF3L1 SLAIN1 MIA3 PLA2G4D GCNT7 GAL3ST3 FUT2 RMDN2
AICDA USP38 FITM2 RGS3 IL31RA ANGPTL8 TTC17

Set: golgi apparatus
A compound membranous cytoplasmic organelle of eukaryotic cells, consisting of flattened, ribosome-free vesicles arranged in a more or less regular stack. The Golgi apparatus differs from the endoplasmic reticulum in often having slightly thicker membranes, appearing in sections as a characteristic shallow semicircle so that the convex side (cis or entry face) abuts the endoplasmic reticulum, secretory vesicles emerging from the concave side (trans or exit face). In vertebrate cells there is usually one such organelle, while in invertebrates and plants, where they are known usually as dictyosomes, there may be several scattered in the cytoplasm. The Golgi apparatus processes proteins produced on the ribosomes of the rough endoplasmic reticulum; such processing includes modification of the core oligosaccharides of glycoproteins, and the sorting and packaging of proteins for transport to a variety of cellular locations. Three different regions of the Golgi are now recognized both in terms of structure and function: cis, in the vicinity of the cis face, trans, in the vicinity of the trans face, and medial, lying between the cis and trans regions. (Gene Ontology, GO_0005794)
Link: http://locate.imb.uq.edu.au/searchpages/HumanGO:0005794.shtml
